Relations of Homo sapiens HNRNPH3 in curated interaction databases, through Pathway Commons

HNRNPH3 interacts with AAR2 (BioGRID) [PMID 28515276]; ACE2 (BioGRID) [PMID 36057605]; ADORA2A (IntAct/BioGRID) [PMID 28298427]; AHCY (IntAct) [PMID 28877994]; ANLN (BioGRID) [PMID 31586073]; ANXA11 (IntAct/BioGRID/HPRD) [PMID 16169070]; APOL2 (IntAct/BioGRID) [PMID 30021884]; AR (BioGRID) [PMID 32814769]; ARAF (BioGRID) [PMID 29777862]; ATF1 (BioGRID) [PMID 29884807]; ATP1A1 (BioGRID) [PMID 35681168]; BAG1 (BioGRID) [PMID 34428256]; BIRC3 (BioGRID) [PMID 30948266]; BMI1 (IntAct) [PMID 34316702]; BRCA1 (BioGRID) [PMID 26831064]; BRD4 (BioGRID) [PMID 31239290, 35987950]; BTRC (BioGRID) [PMID 36199071]; C9orf72 (IntAct) [PMID 29950492]; CAND1 (IntAct/BioGRID) [PMID 21145461]; CBX1 (BioGRID) [PMID 35271311]; CCDC8 (BioGRID) [PMID 24711643]; CCL13 (IntAct/HPRD) [PMID 16169070]; CCNF (BioGRID) [PMID 33729478, 36114006]; CCT3 (BioGRID) [PMID 35831314]; CFTR (IntAct) [PMID 31324722, 36012204].
HNRNPH3 interacts with CHD3 (BioGRID) [PMID 28977666]; CHD4 (BioGRID) [PMID 28977666]; CHERP (IntAct/BioGRID) [PMID 22365833]; CHMP4C (BioGRID) [PMID 31586073]; CIT (BioGRID) [PMID 31586073]; CLEC16A (BioGRID) [PMID 36538041]; CNBP (BioGRID) [PMID 35831314]; COPS5 (IntAct/BioGRID) [PMID 21145461]; COPS6 (IntAct/BioGRID) [PMID 21145461]; COX15 (IntAct/BioGRID) [PMID 29128334]; CRMP1 (IntAct/BioGRID/HPRD) [PMID 16169070]; CTTN (IntAct) [PMID 28877994]; CUL1 (IntAct/BioGRID) [PMID 21145461]; CUL2 (IntAct/BioGRID) [PMID 21145461]; CUL3 (IntAct/BioGRID) [PMID 21145461]; CUL4A (IntAct/BioGRID) [PMID 21145461]; CUL4B (IntAct/BioGRID) [PMID 21145461]; CUL5 (IntAct/BioGRID) [PMID 21145461]; CUL7 (BioGRID) [PMID 24711643, 31343991]; DCAF4 (BioGRID) [PMID 37689310]; DCUN1D1 (IntAct/BioGRID) [PMID 21145461]; DDA1 (BioGRID) [PMID 37689310]; DDX17 (IntAct/BioGRID) [PMID 22365833]; DDX41 (IntAct) [PMID 25920683]; DDX43 (BioGRID) [PMID 26344197].
HNRNPH3 interacts with DDX5 (IntAct/BioGRID) [PMID 22365833, 35831314]; DHX9 (BioGRID) [PMID 35271311]; DLST (IntAct/BioGRID) [PMID 29128334]; DNAJC3 (BioGRID) [PMID 35831314]; DNM1L (IntAct/BioGRID) [PMID 29128334]; DPP4 (BioGRID) [PMID 34709727]; DYNC1I2 (BioGRID) [PMID 28718761]; EED (BioGRID) [PMID 24457600]; EEF1G (IntAct/BioGRID/HPRD) [PMID 16169070]; ELAVL1 (BioGRID) [PMID 29395067]; ENO1 (BioGRID) [PMID 22658674]; EPS15L1 (BioGRID) [PMID 35831314]; ERBB3 (BioGRID) [PMID 24189400]; ERG (BioGRID) [PMID 24591637]; ERG28 (IntAct/BioGRID/HPRD) [PMID 16169070]; ESR2 (BioGRID) [PMID 29509190]; EWSR1 (BioGRID) [PMID 24999758]; EZH2 (BioGRID) [PMID 36517590]; FANCD2 (BioGRID) [PMID 31180492]; FBXW11 (BioGRID) [PMID 25515538, 25900982]; FN1 (BioGRID) [PMID 19738201]; FOXA1 (BioGRID) [PMID 30572598]; FOXC1 (BioGRID) [PMID 34551306]; FOXO1 (BioGRID) [PMID 36964488]; FUS (BioGRID) [PMID 29884807].
HNRNPH3 interacts with FZR1 (BioGRID) [PMID 33306668]; GABARAP (IntAct) [PMID 20562859]; GABARAPL1 (IntAct) [PMID 20562859]; GABARAPL2 (IntAct) [PMID 20562859]; GATA4 (BioGRID) [PMID 35182466]; GLDC (BioGRID) [PMID 34244482]; GRSF1 (BioGRID) [PMID 32877691]; GSTK1 (IntAct) [PMID 17353931]; H2AX (IntAct/BioGRID) [PMID 20000738]; H4C1 (BioGRID) [PMID 30804502]; H4C11 (BioGRID) [PMID 30804502]; H4C12 (BioGRID) [PMID 30804502]; H4C13 (BioGRID) [PMID 30804502]; H4C14 (BioGRID) [PMID 30804502]; H4C15 (BioGRID) [PMID 30804502]; H4C16 (BioGRID) [PMID 30804502]; H4C2 (BioGRID) [PMID 30804502]; H4C3 (BioGRID) [PMID 30804502]; H4C4 (BioGRID) [PMID 30804502]; H4C5 (BioGRID) [PMID 30804502]; H4C6 (BioGRID) [PMID 30804502]; H4C8 (BioGRID) [PMID 30804502]; H4C9 (BioGRID) [PMID 30804502]; HAUS8 (BioGRID) [PMID 35831314]; HEXA (BioGRID) [PMID 35831314].
HNRNPH3 interacts with HEXB (BioGRID) [PMID 35831314]; HEXIM1 (BioGRID) [PMID 29845934]; HNRNPA0 (IntAct/BioGRID) [PMID 22365833]; HNRNPA1 (IntAct/BioGRID) [PMID 22365833, 22446626, 22939629, 25324306, 26344197, 26496610 and 1 more]; HNRNPA1L2 (BioGRID) [PMID 26344197]; HNRNPA2B1 (BioGRID) [PMID 22939629, 26344197, 35271311]; HNRNPA3 (BioGRID) [PMID 26344197]; HNRNPD (IntAct/BioGRID) [PMID 22365833, 26318153]; HNRNPDL (BioGRID) [PMID 22939629, 26344197]; HNRNPF (IntAct/BioGRID) [PMID 22365833, 22939629]; HNRNPH1 (IntAct/BioGRID) [PMID 22365833, 22939629, 26760575, 35271311]; HNRNPH2 (IntAct/BioGRID) [PMID 26496610]; HNRNPR (BioGRID) [PMID 22939629]; HNRNPU (IntAct/BioGRID) [PMID 22365833]; HNRNPUL1 (IntAct/BioGRID) [PMID 22365833, 22939629]; HSD17B10 (IntAct/BioGRID) [PMID 29128334]; HSPA5 (IntAct/BioGRID) [PMID 24189400, 30021884]; HSPA8 (BioGRID) [PMID 32687490]; HSPB1 (BioGRID) [PMID 26344197]; HTR1A (BioGRID) [PMID 35199941]; HTRA4 (IntAct/BioGRID) [PMID 31470122]; IARS2 (BioGRID) [PMID 26344197]; IL7R (BioGRID) [PMID 23151878]; ITFG1 (BioGRID) [PMID 25437307]; ITGA4 (BioGRID) [PMID 22623428].
HNRNPH3 interacts with JUN (IntAct) [PMID 25609649]; KAT5 (IntAct/BioGRID/HPRD) [PMID 16169070]; KHDRBS1 (IntAct) [PMID 31413325]; KHDRBS2 (BioGRID) [PMID 17643375]; KIF14 (BioGRID) [PMID 31586073]; KIF20A (BioGRID) [PMID 31586073]; KIF23 (BioGRID) [PMID 31586073]; KLF15 (IntAct/BioGRID) [PMID 35140242]; KLF16 (IntAct/BioGRID) [PMID 35140242]; KLF8 (IntAct/BioGRID) [PMID 35140242]; L1TD1 (IntAct) [PMID 25702638]; LGALS9 (BioGRID) [PMID 31995728]; LIN28A (IntAct) [PMID 34816099]; LMNB1 (BioGRID) [PMID 35271311]; LRRK2 (IntAct) [PMID 24725412]; MAP1LC3A (IntAct) [PMID 20562859]; MAP1LC3B (IntAct/BioGRID) [PMID 20562859, 33545068]; MAPK6 (IntAct/BioGRID) [PMID 21900206]; MAPT (IntAct) [PMID 35063084]; MAT2A (BioGRID) [PMID 35831314]; MAT2B (BioGRID) [PMID 35831314]; MATR3 (IntAct/BioGRID) [PMID 26496610, 29511296, 29884807]; MBNL1 (BioGRID) [PMID 21900255]; MCM3 (BioGRID) [PMID 26344197]; MIR1-1 (BioGRID) [PMID 28431233].
HNRNPH3 interacts with MIR1-2 (BioGRID) [PMID 28431233]; MIR106A (BioGRID) [PMID 28431233]; MIR106B (BioGRID) [PMID 28431233]; MIR107 (BioGRID) [PMID 28431233]; MIR10B (BioGRID) [PMID 28431233]; MIR122 (BioGRID) [PMID 28431233]; MIR128-1 (BioGRID) [PMID 28431233]; MIR128-2 (BioGRID) [PMID 28431233]; MIR138-1 (BioGRID) [PMID 28431233]; MIR138-2 (BioGRID) [PMID 28431233]; MIR140 (BioGRID) [PMID 28431233]; MIR141 (BioGRID) [PMID 28431233]; MIR143 (BioGRID) [PMID 28431233]; MIR145 (BioGRID) [PMID 28431233]; MIR155 (BioGRID) [PMID 28431233]; MIR15A (BioGRID) [PMID 28431233]; MIR15B (BioGRID) [PMID 28431233]; MIR16-1 (BioGRID) [PMID 28431233]; MIR16-2 (BioGRID) [PMID 28431233]; MIR17 (BioGRID) [PMID 28431233]; MIR18A (BioGRID) [PMID 28431233]; MIR18B (BioGRID) [PMID 28431233]; MIR199A1 (BioGRID) [PMID 28431233]; MIR199A2 (BioGRID) [PMID 28431233]; MIR19A (BioGRID) [PMID 28431233].
HNRNPH3 interacts with MIR19B1 (BioGRID) [PMID 28431233]; MIR19B2 (BioGRID) [PMID 28431233]; MIR200A (BioGRID) [PMID 28431233]; MIR200B (BioGRID) [PMID 28431233]; MIR200C (BioGRID) [PMID 28431233]; MIR205 (BioGRID) [PMID 28431233]; MIR206 (BioGRID) [PMID 28431233]; MIR20A (BioGRID) [PMID 28431233]; MIR20B (BioGRID) [PMID 28431233]; MIR21 (BioGRID) [PMID 28431233]; MIR214 (BioGRID) [PMID 28431233]; MIR221 (BioGRID) [PMID 28431233]; MIR222 (BioGRID) [PMID 28431233]; MIR25 (BioGRID) [PMID 28431233]; MIR29A (BioGRID) [PMID 28431233]; MIR29B1 (BioGRID) [PMID 28431233]; MIR29B2 (BioGRID) [PMID 28431233]; MIR29C (BioGRID) [PMID 28431233]; MIR31 (BioGRID) [PMID 28431233]; MIR34A (BioGRID) [PMID 28431233]; MIR34B (BioGRID) [PMID 28431233]; MIR34C (BioGRID) [PMID 28431233]; MIR363 (BioGRID) [PMID 28431233]; MIR429 (BioGRID) [PMID 28431233]; MIR451A (BioGRID) [PMID 28431233].
HNRNPH3 interacts with MIR7-2 (BioGRID) [PMID 28431233]; MIR7-3 (BioGRID) [PMID 28431233]; MIR9-1 (BioGRID) [PMID 28431233]; MIR9-2 (BioGRID) [PMID 28431233]; MIR9-3 (BioGRID) [PMID 28431233]; MIR92A1 (BioGRID) [PMID 28431233]; MIR92A2 (BioGRID) [PMID 28431233]; MIR93 (BioGRID) [PMID 28431233]; MIR98 (BioGRID) [PMID 28431233]; MIRLET7A1 (BioGRID) [PMID 28431233]; MIRLET7A2 (BioGRID) [PMID 28431233]; MIRLET7A3 (BioGRID) [PMID 28431233]; MIRLET7B (BioGRID) [PMID 28431233]; MIRLET7C (BioGRID) [PMID 28431233]; MIRLET7D (BioGRID) [PMID 28431233]; MIRLET7E (BioGRID) [PMID 28431233]; MIRLET7F1 (BioGRID) [PMID 28431233]; MIRLET7F2 (BioGRID) [PMID 28431233]; MIRLET7G (BioGRID) [PMID 28431233]; MIRLET7I (BioGRID) [PMID 28431233]; MKS1 (BioGRID) [PMID 35170427]; MOV10 (BioGRID) [PMID 22658674]; MTRFR (BioGRID) [PMID 32877691]; MYC (BioGRID) [PMID 29467282, 35013218, 36424410]; MYCN (BioGRID) [PMID 35013218].
HNRNPH3 interacts with NAPA (IntAct) [PMID 28877994]; NAPG (IntAct) [PMID 28877994]; NCBP1 (IntAct) [PMID 32960270]; NCBP2 (IntAct) [PMID 32960270]; NCBP3 (IntAct/BioGRID) [PMID 22365833]; NDN (IntAct/BioGRID) [PMID 32529326]; NEDD8 (IntAct/BioGRID) [PMID 21145461]; NLE1 (BioGRID) [PMID 26344197]; NMRAL1 (BioGRID) [PMID 31796584]; NR2C2 (BioGRID) [PMID 30463901]; NR3C1 (BioGRID) [PMID 28611094]; NTRK1 (BioGRID) [PMID 25921289]; NUPR1 (BioGRID) [PMID 32780723]; NXF1 (BioGRID) [PMID 22658674]; OBSL1 (BioGRID) [PMID 24711643]; OVOL2 (BioGRID) [PMID 35896951]; PARP1 (BioGRID) [PMID 35013556]; PCBP1 (BioGRID) [PMID 27684187]; PCNA (IntAct) [PMID 26030842]; PDCD6 (BioGRID) [PMID 26344197]; PDHA1 (IntAct/BioGRID) [PMID 29128334]; PER2 (BioGRID) [PMID 35122331]; PHB1 (BioGRID) [PMID 27025967]; PHF6 (BioGRID) [PMID 22720776]; PHGDH (IntAct) [PMID 28877994].
HNRNPH3 interacts with PIM2 (IntAct/BioGRID/HPRD) [PMID 16169070]; PLCB3 (BioGRID) [PMID 35831314]; PLD3 (BioGRID) [PMID 26344197]; PLEKHA4 (BioGRID) [PMID 31091453]; PLEKHA7 (IntAct) [PMID 28877994]; PML (BioGRID) [PMID 34795231]; POC5 (IntAct) [PMID 35709258]; PPP1CB (IntAct/BioGRID) [PMID 26496610]; PPP1CC (IntAct/BioGRID) [PMID 26496610]; PPT1 (BioGRID) [PMID 26217791]; PRC1 (BioGRID) [PMID 31586073]; PRKN (BioGRID) [PMID 24244333, 35256949]; PRMT1 (BioGRID) [PMID 34728620]; PRMT8 (BioGRID) [PMID 18320585]; PRNP (IntAct/BioGRID) [PMID 29791485]; PSMA3 (BioGRID) [PMID 30009671]; PSME3 (IntAct) [PMID 32814053]; PUF60 (BioGRID) [PMID 22939629]; RAB5A (IntAct/BioGRID) [PMID 31980649]; RBM14 (BioGRID) [PMID 35271311]; RBM39 (BioGRID) [PMID 28302793]; RBM4 (IntAct/BioGRID) [PMID 22365833]; RBM45 (IntAct/BioGRID) [PMID 26979993]; RECQL4 (BioGRID) [PMID 29229926]; RFFL (IntAct) [PMID 32814053].
HNRNPH3 interacts with RIGI (BioGRID) [PMID 32513696]; RIOK1 (BioGRID) [PMID 21081503]; RNF2 (BioGRID) [PMID 24457600]; RNF31 (BioGRID) [PMID 27545878]; RNF4 (BioGRID) [PMID 29180619]; RNGTT (BioGRID) [PMID 27432908]; RNMT (BioGRID) [PMID 35831314]; RPN1 (IntAct) [PMID 28877994]; RPRD1B (IntAct/BioGRID) [PMID 28877994, 35831314]; RPS4X (IntAct/BioGRID/HPRD) [PMID 16169070]; RPSA (IntAct) [PMID 28877994]; RRBP1 (IntAct) [PMID 28877994]; RSPRY1 (IntAct) [PMID 28877994]; SAFB (IntAct) [PMID 28877994]; SDC4 (IntAct) [PMID 28877994]; SDHA (IntAct/BioGRID) [PMID 29128334]; SEC13 (IntAct) [PMID 28877994]; SEC16A (IntAct/BioGRID) [PMID 26344197, 26496610]; SEC23A (IntAct) [PMID 28877994]; SEC23B (IntAct) [PMID 28877994]; SEC24C (IntAct) [PMID 28877994]; SEH1L (IntAct) [PMID 28877994]; SEMA7A (IntAct) [PMID 28877994]; SEPHS1 (IntAct) [PMID 28877994]; SEPTIN2 (IntAct) [PMID 28877994].
HNRNPH3 interacts with SEPTIN7 (IntAct) [PMID 28877994]; SERPINH1 (IntAct) [PMID 28877994]; SET (IntAct) [PMID 28877994]; SETD1A (IntAct) [PMID 28877994]; SF1 (IntAct) [PMID 28877994]; SF3A3 (BioGRID) [PMID 22939629]; SFPQ (IntAct) [PMID 28877994]; SGF29 (IntAct) [PMID 28877994]; SGTA (IntAct) [PMID 28877994]; SH3GL1 (IntAct) [PMID 28877994]; SH3KBP1 (IntAct) [PMID 28877994]; SHKBP1 (IntAct) [PMID 28877994]; SIPA1L3 (IntAct) [PMID 28877994]; SLBP (IntAct) [PMID 28877994]; SLC22A2 (BioGRID) [PMID 31318583]; SMN1 (IntAct/BioGRID) [PMID 19928837, 28877994]; SMN2 (IntAct/BioGRID) [PMID 19928837, 28877994]; SMTN (IntAct) [PMID 28877994]; SNIP1 (BioGRID) [PMID 30404004]; SNRNP40 (BioGRID) [PMID 37689310]; SNRNP70 (IntAct/BioGRID) [PMID 28877994, 29802200]; SNRPA (BioGRID) [PMID 22939629, 35271311]; SNW1 (IntAct) [PMID 28877994]; SNX9 (IntAct) [PMID 28877994]; SORBS1 (IntAct) [PMID 28877994].
HNRNPH3 interacts with SORBS2 (IntAct) [PMID 28877994]; SPATA46 (IntAct) [PMID 32814053]; SPC25 (BioGRID) [PMID 35831314]; SPCS2 (BioGRID) [PMID 33961781]; SPINT1 (IntAct) [PMID 28877994]; SPOP (BioGRID) [PMID 32905556]; SPTAN1 (IntAct) [PMID 28877994]; SPTBN1 (IntAct) [PMID 28877994]; SQSTM1 (IntAct) [PMID 28877994]; SRC (IntAct) [PMID 28877994]; SRRM2 (IntAct/BioGRID) [PMID 16159877, 28877994]; SRRT (IntAct) [PMID 28877994]; SRSF1 (BioGRID) [PMID 22939629]; SSBP1 (BioGRID) [PMID 22939629, 32877691]; SSR1 (IntAct) [PMID 28877994]; SSRP1 (BioGRID) [PMID 35271311]; STAU1 (BioGRID) [PMID 23125841]; STIP1 (BioGRID) [PMID 26344197]; STK24 (IntAct/BioGRID) [PMID 17353931]; STOML2 (IntAct) [PMID 28877994]; STON2 (IntAct) [PMID 28877994]; TLN1 (BioGRID) [PMID 35831314]; TNIP2 (BioGRID) [PMID 27609421]; TOB1 (IntAct) [PMID 18377426]; TOMM70 (IntAct) [PMID 36217030].
HNRNPH3 interacts with TRIM14 (BioGRID) [PMID 29053956]; TRIM25 (IntAct/BioGRID) [PMID 22810585, 29117863]; TRIM31 (BioGRID) [PMID 34650049]; TRIM50 (BioGRID) [PMID 28431233]; TRIM67 (BioGRID) [PMID 36215168]; TTR (IntAct/BioGRID/HPRD) [PMID 16169070]; UBQLN2 (BioGRID) [PMID 33277362]; UFL1 (BioGRID) [PMID 32807901]; USE1 (IntAct) [PMID 19369418]; USP1 (BioGRID) [PMID 36352191]; UTP14A (IntAct/BioGRID/HPRD) [PMID 16169070]; VCAM1 (IntAct/BioGRID) [PMID 19738201, 22623428]; VCL (BIND) [PMID 15163412]; VCP (BioGRID) [PMID 23383273]; WDR77 (BioGRID) [PMID 28977470]; WWOX (BioGRID) [PMID 24550385]; WWP2 (BioGRID) [PMID 31048545]; XPO1 (BioGRID) [PMID 26673895]; YAP1 (BioGRID) [PMID 30472188]; YBX1 (IntAct) [PMID 23986595]; ZBTB2 (BioGRID) [PMID 33301849]; ZC3H18 (BioGRID) [PMID 29298432]; ZMYM2 (IntAct/BioGRID/HPRD) [PMID 15975576]; ZRANB1 (BioGRID) [PMID 35944360].